# abnormal portal lobule morphology

Organism: Mus musculus
Source: Mouse Genome Informatics, Mammalian Phenotype annotations of single-gene genotypes

any structural anomaly of the triangular region on the periphery of the liver lobules that contain a bile duct and a terminal branch of the hepatic artery and portal vein, and may also include a lymphatic vessel

Genes whose perturbation gives this phenotype (2):
- Anks6 (ankyrin repeat and sterile alpha motif domain containing 6): Anks6<tm1d(KOMP)Wtsi>/Anks6<tm1d(KOMP)Wtsi> PMID:32886109
- Bicc1 (BicC family RNA binding protein 1): Bicc1<jcpk>/Bicc1<jcpk-bpk> PMID:8887273

Further genes annotated to more specific terms (5):
Bcs1l, Mpv17, Abcb4, Aldob, Lztfl1

Identifier: MP:0008992
Parent terms: is a abnormal liver parenchyma morphology
Child terms with annotated genes: abnormal portal triad morphology (6)
